Organism: Macaca mulatta
Source: Gene Ontology annotations
Aspect: cellular component
Evidence codes: IEA electronic annotation

Genes annotated directly (1):
- DIAPH3 (diaphanous related formin 3): is active in, IEA

GO term: stereocilia tip-link density
An electron-dense plaque at either end of a stereocilia tip link that provides the anchor in the stereocilia membrane.
Identifier: GO:1990427
Parent terms: is a cellular anatomical structure; part of stereocilia tip link; part of cell projection
